abnormal NK T cell morphology
Mus musculus, Mouse Genome Informatics, Mammalian Phenotype annotations of single-gene genotypes

any structural anomaly of the distinct lineage of T cells expressing natural killer cell markers and having T cell receptors characterized by the usage of a restricted repertoire of variable region gene segments

Identifier: MP:0008036
Synonyms: abnormal natural killer T cell morphology; abnormal natural killer T lymphocyte morphology; abnormal natural killer T-cell morphology; abnormal natural killer T-lymphocyte morphology; abnormal natural T cell morphology; abnormal NK T lymphocyte morphology
Parent terms: is a abnormal effector T cell morphology; is a abnormal alpha-beta T cell morphology
Child terms with annotated genes: abnormal NK T cell number (112)

Genes whose perturbation gives this phenotype (8):
- Zfp683 (zinc finger protein 683): Zfp683<Gt(OST314703)Lex>/Zfp683<Gt(OST314703)Lex> PMID:22885984
- Tcra (T cell receptor alpha chain): Tcra<Ln1Ogu>/Tcra<+> PMID:17785826
- Map3k14 (mitogen-activated protein kinase kinase kinase 14): Map3k14<aly>/Map3k14<aly> PMID:12810685
- Itk (IL2 inducible T cell kinase): Itk<tm1Ljb>/Itk<tm1Ljb> PMID:12193707
- Sh2d1a (SH2 domain containing 1A): Sh2d1a<tm1Pls>/Sh2d1a<tm1Pls> PMID:23430111; Sh2d1a<tm1Pls>/Y PMID:23430111
- Cd247 (CD247 antigen): Cd247<tm2.1Lov>/Cd247<tm2.1Lov> PMID:22945921
- Cd1d1 (CD1d1 antigen): Cd1d1<tm1.1Boes>/Cd1d1<tm1.1Boes> PMID:19587020
- Mirc14: Mirc14<tm1.1Ankr>/Mirc14<tm1.1Ankr> PMID:23589855

Further genes annotated to more specific terms (104):
- 1700016L21Rik (RIKEN cDNA 1700016L21 gene)
- Abcg8 (ATP binding cassette subfamily G member 8)
- Adrb3 (adrenergic receptor, beta 3)
- Arb2a (ARB2 cotranscriptional regulator A)
- Arhgef1 (Rho guanine nucleotide exchange factor 1)
- Arpc1b (actin related protein 2/3 complex, subunit 1B)
- Asb1 (ankyrin repeat and SOCS box-containing 1)
- Atad2b (ATPase family, AAA domain containing 2B)
- Atf2 (activating transcription factor 2)
- Babam1 (BRISC and BRCA1 A complex member 1)
- Bach2 (BTB and CNC homology, basic leucine zipper transcription factor 2)
- Bahd1 (bromo adjacent homology domain containing 1)
- Btbd1 (BTB domain containing 1)
- Card11 (caspase recruitment domain family, member 11)
- Ccr4 (C-C motif chemokine receptor 4)
- Ccr5 (C-C motif chemokine receptor 5)
- Cd1 (CD1 antigen complex)
- Cd38 (CD38 antigen)
- Cd52 (CD52 antigen)
- Chd7 (chromodomain helicase DNA binding protein 7)
- Clpp (caseinolytic mitochondrial matrix peptidase proteolytic subunit)
- Cog6 (component of oligomeric golgi complex 6)
- Col7a1 (collagen, type VII, alpha 1)
- Cxcl16 (C-X-C motif chemokine ligand 16)
- Cxcr2 (C-X-C motif chemokine receptor 2)
- Dclre1c (DNA cross-link repair 1C)
- Dph6 (diphthamine biosynthesis 6)
- Elf4 (E74 like ETS transcription factor 4)
- Fam3a (FAM3 metabolism regulating signaling molecule A)
- Gimap5 (GTPase, IMAP family member 5)
- Gimap6 (GTPase, IMAP family member 6)
- Gmds (GDP-mannose 4, 6-dehydratase)
- Gpr83 (G protein-coupled receptor 83)
- Hbs1l (Hbs1-like (S. cerevisiae))
- Hhat (hedgehog acyltransferase)
- Id2 (inhibitor of DNA binding 2)
- Ifng (interferon gamma)
- Il15 (interleukin 15)
- Il15ra (interleukin 15 receptor, alpha chain)
- Il17rb (interleukin 17 receptor B)
- Il2rb (interleukin 2 receptor, beta chain)
- Itgb2 (integrin beta 2)
- Jak3 (Janus kinase 3)
- Kdelr1 (KDEL (Lys-Asp-Glu-Leu) endoplasmic reticulum protein retention receptor 1)
- Kmt2e (lysine (K)-specific methyltransferase 2E)
- Krtap8-1 (keratin associated protein 8-1)
- Lcp2 (lymphocyte cytosolic protein 2)
- Lmbr1l (limb region 1 like)
- Ltbr (lymphotoxin B receptor)
- Lyst (lysosomal trafficking regulator)
- Mfng (MFNG O-fucosylpeptide 3-beta-N-acetylglucosaminyltransferase)
- Ncf2 (neutrophil cytosolic factor 2)
- Nfil3 (nuclear factor, interleukin 3, regulated)
- Nfkb1 (nuclear factor of kappa light polypeptide gene enhancer in B cells 1, p105)
- Nhej1 (non-homologous end joining factor 1)
- Nub1 (negative regulator of ubiquitin-like proteins 1)
- Nudcd3 (NudC domain containing 3)
- Pax5 (paired box 5)
- Pcsk1 (proprotein convertase subtilisin/kexin type 1)
- Pdgfc (platelet-derived growth factor, C polypeptide)
- Pdia6 (protein disulfide isomerase associated 6)
- Pepd (peptidase D)
- Pik3r1 (phosphoinositide-3-kinase regulatory subunit 1)
- Pip4p1 (phosphatidylinositol-4,5-bisphosphate 4-phosphatase 1)
- Pld4 (phospholipase D family member 4)
- Ppp3cb (protein phosphatase 3, catalytic subunit, beta isoform)
- Prdx1 (peroxiredoxin 1)
- Prkab1 (protein kinase, AMP-activated, beta 1 non-catalytic subunit)
- Prkcq (protein kinase C, theta)
- Prkdc (protein kinase, DNA activated, catalytic polypeptide)
- Prss54 (serine protease 54)
- Prss57 (serine protease 57)
- Psmb11 (proteasome (prosome, macropain) subunit, beta type, 11)
- Ptprc (protein tyrosine phosphatase receptor type C)
- Rag2 (recombination activating gene 2)
- Rasal3 (RAS protein activator like 3)
- Relb (Relb proto-oncogene, NFKB subunit)
- Rhobtb1 (Rho-related BTB domain containing 1)
- Rhoh (ras homolog family member H)
- Sesn1 (sestrin 1)
- Sik3 (SIK family kinase 3)
- Sms (spermine synthase)
- Socs1 (suppressor of cytokine signaling 1)
- Spns2 (SPNS lysolipid transporter 2, sphingosine-1-phosphate)
- Spred1 (sprouty protein with EVH-1 domain 1, related sequence)
- Stat1 (signal transducer and activator of transcription 1)
- Stim1 (stromal interaction molecule 1)
- Stk26 (serine/threonine kinase 26)
- Tap2 (transporter 2, ATP-binding cassette, sub-family B (MDR/TAP))
- Tbk1 (TANK-binding kinase 1)
- Tbx21 (T-box 21)
- Tcra-J (T cell receptor alpha, joining region)
- Themis (thymocyte selection associated)
- Tle4 (transducin-like enhancer of split 4)
- Tmem150b (transmembrane protein 150B)
- Tox (thymocyte selection-associated high mobility group box)
- Tppp3 (tubulin polymerization-promoting protein family member 3)
- Traj18 (T cell receptor alpha joining 18)
- Txnip (thioredoxin interacting protein)
- Ubd (ubiquitin D)
- Ube3c (ubiquitin protein ligase E3C)
- Vav1 (vav guanine nucleotide exchange factor 1)
- Zbtb16 (zinc finger and BTB domain containing 16)
- Zfp335 (zinc finger protein 335)
